# Bcas2

Organism: Mus musculus
Source: miEAA, miRTarBase mature

microRNAs (8):
mmu-miR-3071-5p, mmu-miR-5119, mmu-miR-1904, mmu-miR-3097-3p, mmu-miR-717, mmu-miR-509-5p, mmu-miR-544-3p, mmu-miR-1950
